Organism: Homo sapiens
Source: Harmonizome dataset GeneRIF Biological Term Annotations
Set type: biological term
Association: gene-biological term associations from literature-supported statements describing functions of genes
Measurement: association by literature curation

Genes (299):
ABCC4, ACVR2B, ADARB1, AFAP1L2, AGO2, AGTR1, AICDA, ALOX5, APEX1, API5, APOE, APOL6, AQP8, ARL2BP, ATP2A2, BACE1, BCL2, BCL2L11, BCL6, BDNF, BRAF, CANX, CD276, CDH1, CDKN1A,
CDKN1B, CDKN2A, CDON, CFH, CNOT8, CNR1, CNR2, CYP19A1, DCT, DGCR8, DICER1, DKK1, DKK3, DROSHA, E2F1, E2F3, EGFL7, EGFR, EGR1, ELAVL1, EP300, EPHB6, ERG, ESR1, EZH2,
FABP2, FGA, FGB, FGG, FMR1, FOXC1, FRG1, FRG2, FSHR, GOLGA2, GRN, HIF1A, HIF3A, HLA-G, HMGA1, HMGA2, HMOX1, HPSE, HSD11B1, HSPA8, HTR2C, ICAM1, IFNG, IFNL3, IL10,
IL2RA, IL6, ILF3, ING1, JAK2, KCNH2, KHSRP, KIT, KMT2A, KRAS, LASP1, LDHB, LIF, LIN28A, LIN28B, LINC-ROR, LRRC32, MAP2K1, MAPK1, MCL1, MEN1, MET, MICA, MICB, MIR1-1,
MIR100, MIR101-1, MIR101-2, MIR103A1, MIR103A2, MIR106A, MIR106B, MIR107, MIR10A, MIR10B, MIR122, MIR124-1, MIR125B1, MIR126, MIR128-1, MIR128-2, MIR132, MIR133A1, MIR133B, MIR137, MIR139, MIR141, MIR142, MIR143, MIR144,
MIR145, MIR146A, MIR146B, MIR147A, MIR147B, MIR148A, MIR148B, MIR150, MIR152, MIR155, MIR15A, MIR16-1, MIR17, MIR17HG, MIR181A1, MIR181A2, MIR181B1, MIR181B2, MIR182, MIR185, MIR1908, MIR190A, MIR192, MIR193A, MIR193B,
MIR194-1, MIR196A1, MIR196A2, MIR196B, MIR198, MIR199A1, MIR199B, MIR200A, MIR200B, MIR200C, MIR203A, MIR204, MIR205, MIR206, MIR208A, MIR208B, MIR20A, MIR21, MIR211, MIR215, MIR217, MIR218-1, MIR22, MIR221, MIR222,
MIR223, MIR224, MIR23A, MIR23B, MIR24-1, MIR24-2, MIR25, MIR26A1, MIR26B, MIR27A, MIR27B, MIR29A, MIR29B1, MIR29B2, MIR29C, MIR301A, MIR30A, MIR30B, MIR30D, MIR30E, MIR31, MIR330, MIR340, MIR34A, MIR363,
MIR365A, MIR370, MIR375, MIR376A1, MIR378A, MIR423, MIR429, MIR451A, MIR4792, MIR490, MIR494, MIR499A, MIR500A, MIR508, MIR519D, MIR542, MIR628, MIR665, MIR7-1, MIR7-2, MIR7-3, MIR802, MIR9-1, MIR9-2, MIR9-3,
MIR92A1, MIR93, MIR95, MIR98, MIR99A, MIRLET7A1, MIRLET7A3, MIRLET7B, MIRLET7G, MITF, MSI1, MTDH, MTOR, MUC5AC, MYC, MYCN, MYLK, NEFL, NEWENTRY, NFKB1, NOD2, NPM1, NTRK3, NUCLEOLIN, PGF,
PGRMC1, PLAU, PSAP, PTEN, PTENP1, PUM1, PUM2, RAC1, RACK1, RBL2, RUNX2, SAPCD2, SAT1, SCPEP1, SELE, SERPINB3, SERPINE1, SIRT1, SLC15A1, SLC45A3, SMAD4, SMARCA5, SMOX, SMPD3, SOCS4,
SOX2, SOX4, SQSTM1, STAT3, TAC1, TARBP2, TARDBP, TCF7, TCL1A, TERT, TET2, TGFB1, TIMP3, TLR4, TNF, TP53, TP63, TUSC2, TYR, TYRP1, VEGFA, ZEB1, ZEB2, ZNF512B

Gene set: mirnas
